# POU4F1 (POU class 4 homeobox 1)

Organism: Homo sapiens
Source: ChEA3 tissue library, breast
Content: genes co-expressed with the factor in samples of this tissue

Co-expressed genes (300):
IRS4, RP6-24A23.6, CRYGD, LIN28B, HOXD11, HOXD13, BEND4, IGF2BP1, CALCB, SLIT2, RP11-703I16.2, LILRP1, CCDC181, AC005722.4, ZCCHC12, LL0XNC01-16G2.1, LRCH2, IFNA11P, CEND1, DASS-161H22.6, SPATA31E2P, HOXB9, KCNK4, AQP2, CTB-52I2.4,
RP11-959I15.1, HOXB6, RPL18AP16, HEY1, PAX6, CICP13, IGKV2D-18, DFFA, ADAM11, RP11-29B11.5, CCNJP1, GDF7, DMRTA2, GPR50, GNAT1, RPS11P6, TAAR2, AL360294.1, RP11-810H18.1, FOXG1, FSD1, ADAMTS1, RP11-548K12.6, DFFB, PSD2,
GGTA2P, SSTR4, DMC1, RASGRP3, RBFOX3, RADX, LINC02694, C9orf85, ZNF346, RP11-986E7.2, GRAMD4P6, KRTAP12-3, ITIH6, KRT74, IGLVIVOR22-1, CTD-2336O2.2, GPR83, C2CD4D, NPAP1P6, RP11-440D17.2, CBFA2T2, SLC25A36P1, SLC7A3, ATOH7, MROH4P,
TP53TG3GP, RP11-758H6.1, ANKRD63, PDE4C, GPHA2, CCDC27, STRC, FOXP3, PRAMEF15, NR1H3, ZNF555, IL17B, OR5AL1, HIGD1AP14, PES1P2, MTND4P21, GPR61, KLF14, RP1-169K13.3, GGT3P, ZAN, ZMYND15, CACNG5, OR7E8P, OR51R1P,
STKLD1, HNRNPA1P69, RP11-158L12.2, ZNF274, OR8G1, ZNF587P1, RABL2B, ATOH1, PEAK3, ZNF526, AMOT, RP1-159M24.1, SLC36A3, ZNF16, NYX, PHOX2B, TNRC18P2, KRTAP9-3, RP11-505K9.3, UNC93B6, SNX18P8, TMEM97P2, ACTL7B, ZNF790, AC104131.1,
DKKL1, NF1P12, AC062016.2, FGFR3P1, RP11-548K12.7, PRPH, KRTAP10-10, CEACAMP5, ZSCAN20, SSX6P, RP4-614C10.1, C10orf62, TMEM17, IGHV2OR16-5, TAS1R2, RP11-118D22.3, TSPAN6, UGT2A2, DBF4B, ESCO1, RP11-20P5.2, RP11-404G16.2, UNGP1, OR2P1P, AC093166.2,
SLC4A9, ADAMTSL1, ACNATP, RP11-345P4.11, U51561.1, TECTB, RFPL3S, IFNLR1, MAGEB5, RP11-365D9.1, UTS2R, ANKS6, FGF6, CA15P1, SHC1P1, AC068831.12, CTD-2555K7.3, RP3-474G15.1, RP5-1059H15.1, HNRNPA1P40, OR7A18P, RP11-351O2.2, POM121L10P, RPSAP66, IZUMO1R,
AC114814.2, IMP3P1, DMRTB1, P2RX6, DUSP8P2, MED15P7, MAGEA10, RP5-998G20.1, RPSAP34, RFPL3, DPEP3, ZP3, OTOG, KRT8P19, CICP7, GGTLC5P, AF238378.7, AC073150.6, AC006548.26, FAM220BP, RP11-740D6.3, INKA2, PURA, RP4-562J12.1, MTND2P17,
SOST, GLUD1P3, GAPDHP45, RIBC1, OR51S1, KRTAP9-2, KCNK16, AC138035.3, SPMAP1, MRPS21P2, FEM1AP4, ZBTB3, LY6L, CTDP1, CLRN2, RP11-478B9.3, MTUS2, OR7A1P, ECM1P2, OLIG3, OR10H1, R3HDM4, KRT18P4, BMS1P8, CDK20,
NUTM1, RP11-88L20.1, AC073091.2, AC002523.1, CCNB1IP1P1, GAMTP2, ABC9-43961700F1.1, RP11-48O20.5, CICP16, CDIPTOSP, RP11-615I2.3, MED15P6, GLI2, COL6A5, AC090505.5, OR4A4P, GCNT1P2, LLNLF-136C3.1, AC007136.1, LA16C-60H5.7, RP4-593A12.1, RP11-544H14.1, NEK4P2, PRAMEF26, MRPS33P3,
RP13-672B3.5, MARK2P17, MTND2P20, OR6C4, TAAR5, AC069154.4, PRDX3P3, OR5B3, AKR1D1P1, RP11-359P18.5, AC243734.1, LINC02693, RP11-575G13.3, CCDC149, MYCLP2, GYG1P1, RP11-434C1.5, OR52A1, MIPEPP1, EXOSC3P2, CTD-2343P13.1, IHO1, MTCYBP10, DRD3, NUS1P3,
CH507-236L23.5, RPL34P29, DAGLB, RP11-12A20.4, CCL17, AC006130.4, AKR1B1P6, AC009014.3, TMEM273, CES4A, RP11-224O19.5, C19orf84, OR4B1, TEX56P, RP11-278L15.4, UBBP3, OR2L1P, AC004987.10, INGX, RP11-420L9.2, PGPEP1L, AF121897.4, RP11-385M4.3, MTHFD2P4, ELOCP32
